NFIC (nuclear factor I C)
Homo sapiens, ChEA3 tissue library, pancreas

Content: genes co-expressed with the factor in samples of this tissue

Co-expressed genes (300):
MLXIP, BCL3, ZBTB7A, CAMTA2, NUMBL, PLEKHH3, C1R, SNED1, PPP1R12C, TICAM1, PIP5K1C, LTBR, ZSWIM4, FBXW4, SOD3, ENG, MT-ND4L, TESK1, GNA11, CFAP410, TFEB, CIC, AHDC1, C1QTNF5, MAP2K7,
ACE, NBL1, MVP, FHIP2B, MAU2, ZBTB47, NFIA, GLIS2, SFRP4, SLC49A3, EXOC3L2, BRD4, COG7, HIC1, BGN, IL17RC, ZNF213, DENND2B, ELN, PIM3, PCSK7, ZDHHC1, MGRN1, SLC27A1, CCDC9,
ABCA2, ATN1, GOLGB1, SLC39A13, ANKRD13D, ARID5A, SAFB2, PODN, PLEKHM2, ARHGEF10L, MT-ATP8, MT-CYB, POLRMT, AGAP3, ANKRD11, ABHD17A, REXO1, MCOLN1, MT-ATP6, MNT, MRI1, NAA60, AP3D1, SBNO2, FKBP8,
RUSC2, TIE1, RP11-514P8.6, SCARF1, TMEM259, ZBTB7B, C4A, TLE5, SPARCL1, TRIM47, PKD1P6, MIB2, CORO7, TLCD2, MAN2C1, PRELP, CTBP1, ENTPD1, TNS2, LZTS2, OSBPL5, EML3, TBC1D17, MEF2D, PIGQ,
PHLDB1, ZFYVE28, IDUA, WDR13, RALGDS, TRIM56, MTATP6P1, RFX1, ZBTB20, EMILIN1, PML, MTSS2, DMPK, RAI1, FZR1, RAB40C, PNPLA2, PLEKHM1, BOD1L1, TBX2, NFKB2, CRTC2, NPIPA1, TECPR1, HPS1,
VWF, AKAP9, OAF, CHD3, SH2B1, GRAMD1A, IL4R, SHFL, MICALL2, SLC8B1, LMF2, ARHGAP1, GHDC, NR1H2, FAM3A, C2, CTDSP1, KLHL26, PKN1, ZER1, FCSK, FLYWCH1, SUN2, PLEKHM1P1, SPSB3,
PSD4, RHOT2, BRAT1, CLCN7, ECHDC2, MT-ND5, SPDYE5, TMEM175, PCOLCE, GGT5, C1S, KIFC3, ZNF358, C4B, SHROOM1, SPDYE16, FASTK, SGSM3, MZF1, PHYKPL, GSDMD, CUL9, BTBD2, DMWD, TUBGCP6,
KCTD13, RABEP2, RING1, RP11-155N3.4, ASB6, CRACR2B, OGFR, TSHZ2, SPON2, NCOR2, TSC2, CCDC57, CD74, PACS2, FBXL8, ULK3, FBXW5, D2HGDH, ANKS3, MAST3, BCAR1, LRRC75B, NOS3, NPDC1, CDIPT,
FAAP100, ABTB1, COL6A2, PER1, CROCC, PHF1, ZNF205, RP11-330M2.3, DGKQ, CUEDC1, SGSH, RP11-291L22.9, RSF1, COMP, HSF4, DGKZ, PRRC2C, LPP, TYK2, CROCCP3, ZNF276, MARK2, NSMF, NIBAN2, VWA1,
GGA1, USP20, TCIRG1, TNFSF13, KMT2B, TNRC6C, PKD1, DUS1L, MAP3K11, LIME1, NEIL1, LRRFIP1, MIPEPP1, YJU2B, ZNF865, GPATCH8, CDC42BPA, RAMP3, AC009977.1, UNC5CL, VPS9D1, PPP1R13B, RNPEPL1, ASPN, SPPL2B,
SH3GLB2, RNPC3, TBC1D10B, TAFAZZIN, ASB16, FHIP1B, NPEPL1, AC093826.1, PTPN23, H6PD, EVI5L, UBE2CP3, VPS28, ACAP3, AC005086.2, PLXDC1, RASSF7, SPHK1, PLXNA3, RHBDF2, ZNF862, XAB2, MYL5, LCAT, KANK2,
MROH1, CXXC1, IQCE, THRA, FRS3, PALM3, ELMO3, PRR12, THY1, TNFRSF14, SYT15, ARSA, ZSWIM9, CNOT12, CC2D1A, ZMIZ2, FLT4, SHC2, NOTCH4, TSLIG3C, PLXNB2, FBLN5, IGFBP7, MBD3, COL16A1
